# Abdominal Migraine

Organism: Homo sapiens
Source: Enrichr library DisGeNET
Set type: genes associated with a disease
Resource: https://www.disgenet.org

Genes (9):
- PRDM16 (PR/SET domain 16)
- TRPM8 (transient receptor potential cation channel subfamily M member 8)
- ESR1 (estrogen receptor 1)
- CALCA (calcitonin related polypeptide alpha)
- TGFBR2 (transforming growth factor beta receptor 2)
- SUGCT (succinyl-CoA:glutarate-CoA transferase)
- HTR2A (5-hydroxytryptamine receptor 2A)
- FHL5 (four and a half LIM domains 5)
- LRP1 (LDL receptor related protein 1)
